Organism: Homo sapiens
Source: Enrichr library Rummagene kinases
Set type: gene sets mined from supplementary tables of open-access papers
Resource: https://rummagene.com/

Genes (17):
CALCR, CDX4, DRD5, FBXW7, FLT3, GABRB2, JAK2, KRAS, MET, NLRP5, PIK3CA, RET, SLC26A3, STK11, TPTE, TPTE2, WNT2

Gene list: PMC6059400-pone.0197333.s017.docx-0-AKT1 AKT1
Study: PMC6059400
